# positive regulation of stem cell proliferation (GO:2000648)

Organism: Homo sapiens
Source: miEAA, GO Annotations indirect mature

microRNAs (350):
hsa-miR-5007-3p, hsa-miR-6809-3p, hsa-miR-206, hsa-miR-150-5p, hsa-miR-670-3p, hsa-miR-8061, hsa-miR-4768-3p, hsa-miR-940, hsa-miR-204-5p, hsa-let-7g-5p, hsa-miR-4270, hsa-miR-3613-3p, hsa-miR-198, hsa-miR-627-3p, hsa-miR-4257, hsa-let-7c-3p, hsa-miR-651-5p, hsa-miR-5010-3p, hsa-miR-513b-5p, hsa-miR-1298-5p, hsa-miR-1244, hsa-miR-320e, hsa-miR-329-3p, hsa-miR-7850-5p, hsa-miR-4793-5p,
hsa-miR-4528, hsa-miR-1-3p, hsa-miR-4262, hsa-let-7a-3p, hsa-miR-765, hsa-miR-125b-5p, hsa-miR-4763-3p, hsa-miR-98-5p, hsa-miR-20a-5p, hsa-miR-1182, hsa-miR-4323, hsa-miR-17-3p, hsa-miR-33a-5p, hsa-miR-2113, hsa-miR-4786-5p, hsa-miR-181c-5p, hsa-miR-4728-3p, hsa-miR-15a-5p, hsa-miR-30e-3p, hsa-miR-3978, hsa-miR-326, hsa-miR-6796-5p, hsa-miR-6502-3p, hsa-miR-2052, hsa-miR-6730-3p,
hsa-miR-3198, hsa-miR-4261, hsa-miR-1271-3p, hsa-miR-636, hsa-miR-4804-3p, hsa-miR-181d-5p, hsa-miR-4775, hsa-miR-6847-5p, hsa-miR-2467-3p, hsa-miR-5681b, hsa-miR-4450, hsa-miR-3662, hsa-miR-1185-2-3p, hsa-miR-7112-3p, hsa-miR-6764-3p, hsa-miR-30d-3p, hsa-miR-942-3p, hsa-let-7e-5p, hsa-miR-505-3p, hsa-miR-548o-3p, hsa-miR-1252-3p, hsa-miR-377-5p, hsa-miR-30c-5p, hsa-miR-615-3p, hsa-miR-508-3p,
hsa-miR-4761-3p, hsa-miR-578, hsa-miR-532-5p, hsa-miR-4457, hsa-miR-148b-3p, hsa-miR-6740-3p, hsa-miR-6732-3p, hsa-miR-5100, hsa-miR-33b-5p, hsa-miR-4418, hsa-miR-4770, hsa-miR-4296, hsa-miR-3605-5p, hsa-miR-1270, hsa-miR-501-5p, hsa-miR-633, hsa-miR-197-3p, hsa-miR-6754-5p, hsa-miR-888-3p, hsa-miR-4277, hsa-miR-539-5p, hsa-miR-30a-3p, hsa-miR-595, hsa-miR-21-3p, hsa-miR-3924,
hsa-miR-655-5p, hsa-miR-4758-3p, hsa-miR-34a-5p, hsa-let-7i-5p, hsa-miR-548am-3p, hsa-let-7a-2-3p, hsa-miR-6808-5p, hsa-miR-548g-3p, hsa-miR-493-5p, hsa-miR-548aj-3p, hsa-miR-490-3p, hsa-miR-6776-3p, hsa-miR-3620-3p, hsa-miR-3133, hsa-miR-106a-5p, hsa-miR-7154-3p, hsa-miR-5692a, hsa-miR-6824-3p, hsa-miR-200a-3p, hsa-miR-517b-3p, hsa-miR-4738-3p, hsa-miR-4445-5p, hsa-miR-1296-3p, hsa-miR-4789-5p, hsa-miR-221-3p,
hsa-miR-4536-3p, hsa-miR-33b-3p, hsa-miR-4712-3p, hsa-miR-194-5p, hsa-miR-32-5p, hsa-miR-4796-3p, hsa-miR-766-5p, hsa-miR-6851-5p, hsa-miR-550a-5p, hsa-miR-144-3p, hsa-miR-16-1-3p, hsa-miR-365b-5p, hsa-miR-3974, hsa-miR-4733-3p, hsa-miR-485-5p, hsa-miR-509-3-5p, hsa-miR-4653-3p, hsa-miR-221-5p, hsa-miR-760, hsa-miR-381-3p, hsa-miR-6086, hsa-miR-5011-5p, hsa-miR-125b-2-3p, hsa-miR-6731-5p, hsa-miR-4727-3p,
hsa-miR-1304-5p, hsa-miR-4322, hsa-miR-4654, hsa-miR-624-3p, hsa-miR-23a-3p, hsa-miR-202-3p, hsa-miR-367-3p, hsa-let-7b-3p, hsa-miR-6869-5p, hsa-miR-3668, hsa-miR-155-5p, hsa-miR-134-5p, hsa-miR-509-5p, hsa-miR-19a-3p, hsa-miR-591, hsa-miR-26a-5p, hsa-miR-1266-5p, hsa-miR-363-3p, hsa-miR-6778-5p, hsa-miR-6888-5p, hsa-miR-6830-3p, hsa-miR-597-3p, hsa-miR-3942-3p, hsa-miR-98-3p, hsa-miR-1245b-3p,
hsa-miR-517c-3p, hsa-miR-346, hsa-miR-138-5p, hsa-miR-107, hsa-miR-3161, hsa-miR-3143, hsa-miR-4748, hsa-miR-196a-5p, hsa-miR-222-5p, hsa-miR-7159-3p, hsa-miR-4309, hsa-miR-4531, hsa-miR-212-3p, hsa-miR-137-3p, hsa-miR-6760-3p, hsa-miR-512-5p, hsa-miR-339-5p, hsa-miR-4720-3p, hsa-miR-186-5p, hsa-miR-500a-5p, hsa-miR-6759-5p, hsa-miR-6088, hsa-miR-548x-3p, hsa-let-7f-2-3p, hsa-miR-130a-3p,
hsa-miR-6894-5p, hsa-miR-3611, hsa-miR-19b-3p, hsa-miR-335-5p, hsa-miR-1238-3p, hsa-miR-3163, hsa-miR-8073, hsa-miR-4683, hsa-miR-19b-1-5p, hsa-miR-7160-5p, hsa-let-7b-5p, hsa-miR-7844-5p, hsa-miR-6835-3p, hsa-miR-25-3p, hsa-miR-3199, hsa-miR-29b-3p, hsa-let-7d-5p, hsa-miR-7847-3p, hsa-miR-181b-5p, hsa-miR-185-5p, hsa-miR-548c-3p, hsa-miR-320a-3p, hsa-miR-3154, hsa-miR-548ar-3p, hsa-miR-101-3p,
hsa-miR-548av-3p, hsa-miR-17-5p, hsa-miR-506-5p, hsa-miR-3688-3p, hsa-miR-142-3p, hsa-miR-154-5p, hsa-miR-551b-5p, hsa-miR-370-3p, hsa-let-7f-5p, hsa-miR-548aq-3p, hsa-miR-3689d, hsa-miR-4760-5p, hsa-miR-1233-5p, hsa-miR-543, hsa-miR-4433a-3p, hsa-miR-455-5p, hsa-miR-4500, hsa-miR-3682-3p, hsa-miR-27b-3p, hsa-miR-1207-5p, hsa-miR-642b-3p, hsa-miR-664a-5p, hsa-miR-302a-3p, hsa-miR-6857-5p, hsa-miR-190a-3p,
hsa-miR-136-3p, hsa-miR-498-5p, hsa-miR-5703, hsa-miR-4458, hsa-let-7c-5p, hsa-let-7f-1-3p, hsa-miR-23a-5p, hsa-miR-3529-3p, hsa-miR-7854-3p, hsa-miR-4265, hsa-miR-577, hsa-miR-4753-3p, hsa-miR-548ae-3p, hsa-miR-30c-2-3p, hsa-miR-642a-3p, hsa-miR-3945, hsa-miR-4441, hsa-miR-491-5p, hsa-miR-518c-5p, hsa-miR-30c-1-3p, hsa-miR-143-3p, hsa-miR-92a-3p, hsa-miR-495-3p, hsa-let-7a-5p, hsa-miR-122b-3p,
hsa-miR-4698, hsa-miR-149-5p, hsa-miR-8085, hsa-miR-6760-5p, hsa-miR-7-5p, hsa-miR-193b-3p, hsa-miR-4794, hsa-miR-6788-5p, hsa-miR-34b-3p, hsa-miR-548ah-3p, hsa-miR-5683, hsa-miR-19b-2-5p, hsa-miR-4434, hsa-miR-23b-3p, hsa-miR-4782-3p, hsa-miR-5094, hsa-miR-3191-5p, hsa-miR-422a, hsa-miR-1297, hsa-miR-329-5p, hsa-miR-7162-3p, hsa-miR-629-3p, hsa-miR-222-3p, hsa-miR-4663, hsa-miR-4769-5p,
hsa-miR-8077, hsa-miR-6770-5p, hsa-miR-410-3p, hsa-miR-16-5p, hsa-miR-181a-5p, hsa-miR-181a-3p, hsa-miR-3064-5p, hsa-miR-6505-3p, hsa-miR-1185-1-3p, hsa-miR-219a-5p, hsa-miR-128-3p, hsa-miR-4516, hsa-miR-6766-3p, hsa-miR-145-5p, hsa-miR-330-5p, hsa-miR-493-3p, hsa-miR-196b-5p, hsa-miR-34a-3p, hsa-miR-10a-3p, hsa-miR-342-3p, hsa-miR-1226-3p, hsa-miR-1255a, hsa-miR-19a-5p, hsa-miR-892c-5p, hsa-miR-34c-5p,
hsa-miR-1255b-5p, hsa-miR-517a-3p, hsa-miR-5689, hsa-miR-8052, hsa-miR-218-5p, hsa-miR-365a-5p, hsa-miR-708-5p, hsa-miR-5003-3p, hsa-miR-376a-5p, hsa-miR-6893-5p, hsa-miR-490-5p, hsa-miR-584-3p, hsa-miR-4266, hsa-miR-6878-5p, hsa-miR-3678-3p, hsa-miR-648, hsa-miR-92b-3p, hsa-miR-550a-3-5p, hsa-miR-2117, hsa-miR-550b-2-5p, hsa-miR-4464, hsa-miR-335-3p, hsa-miR-620, hsa-miR-4648, hsa-let-7g-3p
